# Desbuquois Dysplasia 1

Organism: Homo sapiens
Source: Rat Genome Database disease ontology annotations
Evidence codes: IAGP association of genotype and phenotype

Desbuquois dysplasia (DBQD) is an autosomal recessive chondrodysplasia belonging to the multiple dislocation group and characterized by severe prenatal and postnatal growth retardation (stature less than -5 SD), joint laxity, short extremities, and progressive scoliosis. The main radiologic features are short long bones with metaphyseal splay, a 'Swedish key' appearance of the proximal femur (exaggerated trochanter), and advanced carpal and tarsal bone age with a delta phalanx. Desbuquois dysplasia-1 (DBQD1) is caused by homozygous or compound heterozygous mutation in the CANT1 gene on chromosome 17q25. (OMIM)

Genes annotated directly (2):
- CANT1 (calcium activated nucleotidase 1): IAGP from ClinVar; IAGP from OMIM; IAGP from ClinVar PMID:17576681; 5 more
- XYLT1 (xylosyltransferase 1): IAGP from ClinVar PMID:16199547; IAGP from ClinVar PMID:17576681; IAGP from ClinVar PMID:24581741; 2 more

Identifier: DOID:9007521
Synonyms: DBQD1
Parent terms: is a Desbuquois dysplasia
